# ZNF526 (zinc finger protein 526)

Organism: Homo sapiens
Source: ChEA3 tissue library, lymphatic
Content: genes co-expressed with the factor in samples of this tissue

Co-expressed genes (300):
CEP72 MED9 HIF1AN HARBI1 STAG3L2 MMS22L POLR2J2 SLC67A2 SRCAP ZCCHC4 FANCB CDKAL1 RNF34 DNM1P46 PPIL6 HCFC1 POLR3K RBM14 NME6 HYCC1 EDC3 SETD4 TMEM234 CCDC97 AC141586.5
SDR42E1 AC013264.1 ZNF257 CRACR2A POLH RPS6KA5 NCBP1 ZNF836 ZKSCAN4 ACTBP11 DNAAF10 PIGS ZNF341 RP11-435I10.4 RP11-74M13.4 DCAF4 CNOT9 ELP1 SEZ6 AC007256.5 ZNF646 KLHL22 PRIM1 C10orf67 RAB36
MYO18A GUSBP3 CCNE2 VPS33A TOX4 ZNF687 APOBEC2 CH17-12M21.1 SPDYE9 ZNF549 KLHL26 DPF2 TMEM177 NRDE2 SDHAP3 OR4A14P TAPBP ANKRD36B CICP27 ZNF16 KAT7 CDIN1 WWP2 LBHD1 CENPCP1
SPDYE8 RBFOX3 CYREN RP11-762H8.2 HELLS INPP5D CENPL FAAP24 WDR62 MED22 ST8SIA5 SLFNL1 ABCC10 SNRNP40 ZNF322P1 CHAF1B PMS2P5 RSPH3 TBC1D32 HYLS1 GPR132 KIF18A RAD54B UBE2T TBC1D8B
GVQW1 SPDYE11 TTF2 SF3B3 HLA-H DOCK2 AC004980.9 SPATA31G1 HSP90AA6P LPO RAD1 GON4L DFFB GAPDHP72 DNMT1 CD82 ATF7IP MOB3A ZNF8-ERVK3-1 RP11-544O24.2 RFC3 NPIPB9 H4C12 CKLF-CMTM1 ZNF880
RABIF TCEANC2 POLA1 EXOG ACTG1P20 SLC22A20P NRM CDK5RAP2 ZNF599 MYO1G GOLGA8R SPDYE21 ASTN2 AC243687.1 METTL2B TECRP1 SMIM12 ZNF619 RFT1 RALGAPA1P1 CTD-2521M24.4 FANCG AK3P5 CCP110 FNDC9
ZKSCAN3 HPS3 C2CD3 ACTG1P11 ACTG1P2 C5orf22 TGOLN2 GIT2 UBIAD1 POLR2A CABP7 TTC34 B3GALT4 FAM227A SMIM18 SPDYE16 RAD51D NUP155 TFF2 AP1M1 NDUFAB1P1 HSH2D SEMA4F OGG1 RP11-2I17.1
RMI1 CCDC142 PANK4 DNAJC16 SLC25A35 VTI1A RP11-44M6.3 CYSLTR1 POMK TAMM41 TYRO3P SLFN12L SAXO6 POU5F1P4 DUS4L PMS2P10 ZKSCAN8 SPDYE10 POC1A ZNF221 VWDE MFNG RP11-203I2.2 CS SYT14
ATAD5 PCIF1 EMBP1 ZNF426 RP11-617J18.1 DCDC2B NUTM2G AC254944.1 NCR2 CTD-3214H19.4 DCLRE1C RP11-287D1.3 PSD4 MTCO1P22 TUBAP2 FAM111B ZNF169 RPSAP48 FSD1L HUWE1 DYNLT2B GMEB1 POLR2J4 XXBAC-BPG246D15.9 MAST1
CTD-2206N4.4 MGAT4C ANKRD36 RFC2 MAMSTR CCND2 AC010287.1 WRAP73 SPDYE3 TTC31 PIAS4 NDC80 EXOSC3P1 RAD51 SELPLG SLC15A1 ESYT1 RFWD3 PPHLN1 P2RX4 INTS7 TMEM67 GRID2IP CIT ZFYVE1
ZNF382 CEP85 RHEBL1 DR1 NCR3 MED19 AL021546.6 TOMM20P2 FUT8 ARL17B MTCYBP32 FAM217B ACTBP1 LINC03042 SLC16A13 CENPK CLEC16A USP14 HSPB9 ZSCAN25 C2orf68 POFUT3 LPXN RP11-468E2.4 PIP5KL1
STAG3L3 DEPDC1B RBL1 SPC25 LRRC10 CFAP54 RAC2 TRPM7 ZNF766 RPSAP6 ZNF90P3 ORC4 TOR1A TSSC2 ASB11 SP4 UBE3B ZNF26 SMG1P2 PGM5P2 BRIP1 TTC9C EXOC2 ARL6IP6 RP11-345J4.5
